Gene set: Brown_adipose_tissue
Species: Homo sapiens
Database: Enrichr library Jensen TISSUES
Set type: genes or proteins expressed in a tissue or cell type
Resource: http://tissues.jensenlab.org/

Genes (13):
ABHD16A, AGRP, COX4I1, DEPP1, DIO2, MC4R, SLC25A14, SLC25A19, SLC25A27, SMUG1, UCP2, UCP3, WDTC1
